Set: 18510698-Table2
Species: Homo sapiens
Database: Harmonizome dataset GeneSigDB Published Gene Signatures
Study: PMID:18510698
Link: http://genesigdb.org/genesigdb/signaturedetail.jsp?signatureId=18510698-Table2
Set type: PubMedID
Association: gene-PubMedID associations by PubMedID of publication reporting gene signature
Measurement: association by data aggregation

Genes (24):
- ATP8B4 (ATPase phospholipid transporting 8B4 (putative))
- CYTIP (cytohesin 1 interacting protein)
- XAF1 (XIAP associated factor 1)
- PALM2AKAP2 (PALM2 and AKAP2 fusion)
- HOXA4 (homeobox A4)
- HOXA10 (homeobox A10)
- MNDA (myeloid cell nuclear differentiation antigen)
- CR1 (complement C3b/C4b receptor 1 (Knops blood group))
- EVI2A (ecotropic viral integration site 2A)
- SPINK2 (serine peptidase inhibitor Kazal type 2)
- JUN (Jun proto-oncogene, AP-1 transcription factor subunit)
- MSRB3 (methionine sulfoxide reductase B3)
- ERG (ETS transcription factor ERG)
- TOX (thymocyte selection associated high mobility group box)
- CSTA (cystatin A)
- MS4A6A (membrane spanning 4-domains A6A)
- EVI2B (ecotropic viral integration site 2B)
- CEBPD (CCAAT enhancer binding protein delta)
- BCL2A1 (BCL2 related protein A1)
- CD44 (CD44 molecule (IN blood group))
- MS4A3 (membrane spanning 4-domains A3)
- CYSLTR1 (cysteinyl leukotriene receptor 1)
- ITGB2 (integrin subunit beta 2)
- RUNX2 (RUNX family transcription factor 2)
